Gene set: abnormal respiratory system morphology
Species: Homo sapiens
Database: Harmonizome dataset GWASdb SNP-Phenotype Associations
Description: A structural anomaly of the respiratoy system. (Human Phenotype Ontology, HP_0012252)
Link: http://jjwanglab.org/gwasdb/gwasdb2/gwasdb2/go_trait/HP:0012252
Set type: phenotype
Association: gene-phenotype associations by manual GWAS curation
Measurement: genetic association by data aggregation from genome-wide association and other genetic association studies

Genes (1635):
APOE, XKR6, IL33R, HYKK, CHRNA3, TERT, HLA-DQA1, IL23R, LPP, IL18RAP, EPDR1, TOMM40, PROC, IL18R1, NOTCH4, SLC9A4, ATG16L1, TP63, FAM13A, TSBP1, LPA, IREB2, BLTP1, SCGB1A1, MUC5B,
LDLR, BTNL2, NOD2, ZPBP2, CSMD1, GSDMB, IKZF3, SLC9A2, AKAP13, VTI1A, CTNNA3, CRP, DMD, ATXN2, TMEM258, PTPRD, IL1R1, DSP, TOLLIP, ETS1, EIF3E, SH2B3, CDKAL1, CHRNB4, TNXB,
ALG14, CARINH, NTM, PUS10, GPR65, IL36R, MAPK10, PLXDC2, FOXP1, RBFOX1, CREB5, LRFN2, WHR1, SGCZ, DNAH11, AGBL1, CRB1, C2, CHRNA5, PSORS1C1, ATP2C2, AKAP6, NAALADL2, NKX2-3, HPSE2,
MSH5, MAGI2, ABCC1, FGF14, PBX2, PDE11A, HLA-DPA1, RNF150, DCLK1, TAGAP, CDYL, PRKCH, NAV2, SEZ6L, PDZRN4, DAB1, IL1RAPL1, ADGRB3, ROBO2, CPS1, CDH13, ZC3H3, CNTN5, ITPR1, NRG3,
APOM, RYR2, CAMTA1, PDE1A, POLR1H, SORCS1, PDZD2, RPS6KA2, PHACTR2, FHIT, DUXA, LRRC4C, ASTN2, HLA-C, ORMDL3, MAPT, CHI3L1, BACH2, CALN1, ERC2, ADARB2, SMAD3, HCG18, ABCF1, FRMD4A,
CFB, LAMA1, ABCC4, SGCD, LOC643542, LACC1, LOC100505718, LRMDA, ATP11A, GSG1L, ERBB4, CA10, CHRM3, CTNND2, GLIS3, ZKSCAN1, SLC30A8, STN1, LRP1B, MTMR3, GSDMA, SOX5, DLC1, PCDH15, LRRC34,
CEP43, MST1, PPP1R18, MTUS2, PPFIBP2, ARHGAP31, STXBP5, PLXNA4, DLGAP1, NRG1, HS3ST4, GABRB1, CNTN4, TMEM254, DPP9, SMIM23, RNF39, MEIS2, PAPPA2, SLCO1B1, LRP2, LRRTM4, MGLL, SPTBN1, STAT3,
IL33, IL6R, DDX39B, PDE4D, HCG9, HIVEP3, OXR1, ESR1, PRKG1, NELL1, TCF19, ABCA1, CACNA2D1, DENND1B, PSD3, RORA, JAZF1, DCDC2, SORCS2, CLPTM1L, BPTF, SEMA5A, VLDLR, MYO7B, ANXA11,
CDK2, BICD1, STK39, MUCL3, GRHL2, DCBLD2, KCNQ1, STARD3, KIAA0825, ZNF385D, IVD, TMEM132B, KLF12, TIMP2, MACROD2, CCSER1, CPNE5, CDH2, SBF1, PTPN2, TNFSF15, CHRNA2, DPP10, GALNT14, NRDE2,
MAD1L1, ZNF804B, MYO16, ATP8B1, AK4, GABBR2, MIR99AHG, EYA2, SYN3, CNGB1, SNTG2, OFCC1, LOC100287329, NFIA, NRXN3, CTIF, EGFR, PXYLP1, MICAL3, CADPS, POLR1HASP, TTC7A, KAT2B, LOC100132891, DSCAM,
EFCAB6, HNMT, SLC24A2, IGF1R, CACNB2, ACTA2, THRB, CRIM1, ITGA9, HYDIN, BCR, FSTL5, ZMIZ1, FGF7, TTC41P, CACNA2D3, EEPD1, MCTP1, NDUFS4, DCAF4, ITLN1, YEATS4, SYNPR, CNTNAP2, STYK1,
NALCN, UST, KCNH1, CELSR1, CACNA1C, CARMIL1, MYLK, HMGCR, USH2A, DOCK2, DCC, ZBTB16, RIMS1, ETV6, LSM4, MYNN, CHD9, ADGB, PRKN, IGSF11, EFEMP1, ARHGEF28, HORMAD2, ACTRT3, ICOSLG,
FAM228A, MMP14, TMEM132D, TSHZ2, LOC100506985, ADARB1, RAD50, SCHIP1, CSMD2, KCNIP4, ZFP57, SLC8A3, CHODL, ABCC8, GPC5, TLN2, DTNB, MMEL1, RAB4B, BICC1, MGC27382, IQSEC3, PRR16, SLC8A1, GRIN2B,
LBH, PYHIN1, HTR4, PCMTD1, GALNT18, ESRRG, SPOCK2, SEMA6D, FOXN3, EYA1, DSE, DOCK10, BMPR1B, PSMD3, SFTPD, DNAI3, C6orf58, GNG4, MPP7, SCARB1, COL13A1, GALNTL6, LINGO2, MTUS1, PARVB,
ADCY9, CTNNA2, NPAS3, ARHGAP24, PTPRR, ICOS, KCNB1, CLSTN2, SULF1, PCDHA9, FAT4, ABLIM1, GALNT10, SLC9A9, TBC1D22A, MYO18B, CREB3L2, LOC100506023, SERINC5, FBXO15, MDGA2, INSC, FLOT1, PLEK, LPIN2,
SRD5A2, TG, TSC1, SHISA6, PGAP3, CHN2, RSAD2, AGGF1, KIF13B, TENM2, SCFD2, CYP39A1, ANTXR1, IL2RB, LOC100507377, SGK1, WDR36, PLB1, NEGR1, WWOX, DPH6, GPA33, LOC285692, CDH10, LOC728755,
CPNE4, FIG4, ASIC2, MEMO1, CPM, ARHGEF10, GRID1, DISP2, KCNMA1, SLC6A19, ABCG8, TRIM31, ZFYVE1, SORBS2, SLC39A10, MED24, CEP128, MYO10, TTC7B, CACNA1I, PAK5, LOXHD1, BARX2, XXYLT1, PBX1,
AUTS2, EYS, DNER, RAB5B, KALRN, KMO, ATPAF1, ANKS1B, CDH23, C6orf15, AGBL4, MARCHF1, SLC6A3, RBM47, SUSD4, KCTD16, HS6ST3, ADCY2, SLC45A2, C1orf21, LRBA, ARHGEF3, SLC25A21, KSR2, NXPH1,
CAMKK1, PRKCB, PTPRT, WNT2, SCLT1, LARGE1, CCHCR1, LMBR1, ABAT, ENTREP2, ACSBG1, SLIT3, GRM7, LSAMP, LOC100129636, DGKB, JPH3, PELP1, MYO3B, LIMCH1, LRRC3B, UBE2QL1, HS3ST2, HECW1, SLC2A12,
GLDN, FTO, CDH4, ABLIM2, ABCA13, KIAA1217, RGS6, SEMA3E, FRMD6, PKP1, TACC2, RAB3C, LOC400794, RNF43, DAPP1, ADAMTS17, STXBP6, ATP8A2, PAG1, KDM4B, ABI3BP, MTHFD1, AGAP1, ANK2, IGSF21,
LRRC28, CPVL, TXNDC8, GAB1, SPPL2C, ATP10B, GYS2, RBBP5, SMYD3, CNTNAP4, TENM4, PSAP, EIF4E2, ITSN1, COL23A1, RBFOX3, CAMK1D, RSU1, CRHR1, CLNK, IL13, THSD4, ARHGEF38, KANSL1, APBB2,
SCN5A, RSPO2, LOC100507065, ERBB2, CD44, HHAT, SYT1, OR12D3, FLCN, TJP2, NKAIN2, FADS1, NFATC2, NBEA, PKIB, TTC39B, CLRN1-AS1, CUX1, MYO1F, FCGBP, GALNT17, FGF13, SLC22A5, SAXO1, DEPTOR,
FADS2, PPP1R12B, DPYS, EPHA5, NSF, LOC100506393, SLC4A4, TCAP, ZMAT4, WNK2, RASGRF2, TRIM10, KLHL5, NEDD4L, CACNG2, ITIH2, BAG3, ANTXRL, GRID2, PLCE1, CPA6, TEX14, ATE1, ANXA5, HLA-DPB1,
CMKLR1, NBAS, LDB2, SRP9, LRRC3C, TSPAN15, ATRNL1, KIF16B, MYBPC1, LOC284294, RMST, MYRF, WNT3, FAM227B, PDE3A, SPATA13, PGBD1, LRP2BP, BOC, ERCC2, RARB, CELSR2, FEN1, IFNLR1, TAP2,
C3orf49, SEZ6L2, TGM5, PIEZO2, SLC6A6, KCNQ5, TUBGCP6, MCM7, ZNRF3, ADAMTS7, PNMT, PADI2, KCNG4, PRRC2A, TMEM163, PCNX2, PVT1, SGSM1, EEIG2, GPANK1, SEC63, ATP11AUN, COL1A2, PAMR1, ZNF670,
AGFG1, MTERF3, AGTR2, ATG3, NOS2, NR1I2, M6PR, PHC1, PLA1A, VARS2, MAP2K4, COL21A1, EML1, CDH17, WDR33, KCNJ3, CHST9, CERKL, STARD13, CEP170, CYP2W1, ALK, GJA1, RBMS3, FOXK1,
ADGRG6, PCDH9, TLE2, SLC22A23, CDHR3, ERBB3, SYNE1, SKIC2, ASCC2, SOCS6, PDCD6, RGS7, SRGAP3, UBR1, ADRA1B, KCNN3, SLC7A14, CAPN2, AHRR, IFRD1, ACO1, JAKMIP3, P2RX7, MED12L, DNAJC1,
ZNF665, MKLN1, IGHMBP2, NFATC1, LOC100507424, PGM2, ZNF254, FKBP11, RARS1, ACE, PTGS2, CALCR, SPATS2L, ERVV-2, IGSF3, TNK2, MEOX2, SLC12A1, SRP72, LOC100506457, MALRD1, KANK1, ODAD2, EGFL8, CTNNAL1,
MAST3, WDR27, SLC51A, ANKS1A, USP10, TMEM72-AS1, VWDE, APBA2, TBCK, G2E3, ANKS3, PLCB1, GRM5, VMP1, TMEM61, LILRB4, TFDP2, APOC1, CYP4F8, ELP1, DPF3, SLC5A7, TSHR, ARHGAP35, CLPB,
NCOA2, PRDM15, PRKCQ, THSD7B, DLST, GNA13, TMEM181, MLIP, WDR25, PLAAT5, RIMS2, ZFAND4, UBA6, SYNPO2, LINC00189, IL1RAP, CDH8, SEMA7A, KAZN, MAVS, TLN1, ZNF71, PTPRU, GNRHR, WWTR1,
PLGRKT, SHISA9, CDC123, BRIP1, PYY, SAMD4A, C8orf34, OCA2, MAP3K13, SMAD6, UNC79, COL22A1, XPR1, NDUFA3, SEPTIN9, SLC35D2, PTPRN2, AKAP12, ZMYND8, LTA4H, TSNARE1, HLA-DQB1, CD82, KLRG1, DELEC1,
GPR137B, ZC3HAV1, TRAPPC9, APP, ATF6, KLHL32, PTPRJ, FBLN5, MAML2, FARP1, GSDMC, OR52L1, SLC3A1, RETSAT, RFC4, ULK4, TC2N, KIF18B, ARHGAP8, PLPPR4, C5, MEP1A, CACHD1, ADGRF5, FAM178B,
SH3PXD2B, OGFRL1, MAP3K5, FRMD8, TRMT2A, ITGB5, IL7R, ZNF772, DENND11, LINC00466, YTHDC1, MYH2, TMEFF2, COBLL1, AOAH, FAM53A, HSP90AA6P, RCAN1, CEP350, RAB17, PCSK6, VAV3, TMEM267, DNAH12, UQCRB,
IPCEF1, ST8SIA2, LOC100507662, HSP90B1, PALS1, USP34, RAPGEF2, ITPR2, TNIP1, FRMD5, LOC339975, RAB39A, LTBP1, PLAUR, METTL2A, SPINT1, MEAK7, SUPT3H, GPR149, TRPM1, CPT1C, FRRS1L, ADAMTS2, BSG, DERA,
MLF1, MAN1B1, MAP2, ARFGEF1, SHLD1, GALNT1, AIG1, SPMIP2, ATF7IP, MAGI1, TMEM131L, SLC26A3, SHROOM3, LOC146513, SLC22A2, XYLT1, SLC25A29, KNSTRN, EPB41L4A, DROSHA, ZMYND15, PRRC2C, TTLL9, FRAS1, BCAR3,
NR2C2, EFCAB14, BBOX1, STOX2, CADM1, PLK3, IMMP2L, NMU, ANGPT4, KCNE1, PLCB4, NCOA7, TTYH1, RNF144B, LOC283299, DNAH6, RARRES1, SMARCA4, TBL1XR1, CASZ1, LOC100507195, PCDH7, TENM1, KIAA0930, LOC441601,
NOP14, CAMKMT, MIA2, SLC12A9, ETV1, ANGPT2, GRIN2A, GARIN2, GFM1, LUC7L3, SLC13A5, MEGF11, LXN, FSTL4, FER, PLEKHG4B, MYH9, WDR64, SLC2A7, RPA1, RNF5, SLC17A1, LMO3, HLA-DRA, CDK8,
HS1BP3, KDM1A, TMEM106B, UBASH3B, ABCC6, FLT3, APBB1IP, ALKBH6, PPM1A, SRD5A3, CHST11, ANKFN1, TPK1, FILIP1, ADAMTSL3, ELMO1, CEP68, PXDNL, CYP2C8, IL36B, ATP2A3, TMEM71, ZNF585B, SCNN1B, PIK3IP1,
DOCK1, NTNG1, TMCO6, PAX3, DOP1B, MAP4K4, PPEF1, PRC1, FER1L6, EHMT2, JAML, TRPC7, MEAF6, TGFB1, CLIP3, CD3E, SUSD5, FKBP14, PLAGL1, COL25A1, MSC, ERLEC1, ABI1, SUN5, MYH4,
SRGAP1, TTC27, MAPT-AS1, TNKS, PRICKLE1, CXCL13, SP140L, SGMS1, CAPN12, TCEA3, EFCAB8, DYNC2H1, NOL8, KDM4C, SLC2A13, PPP1R16B, MORF4L1, EHBP1, KIAA1671, LNPK, CMKLR2, TAF3, TLE1, PCDH17, USP45,
SHANK2, USP47, CAPSL, COL19A1, FSIP1, PDE4B, PAX2, SHC4, GNE, SPON1, KHDRBS2, P3H2, B4GALT1, ANXA4, SLX9, TOGARAM1, NEXMIF, BCL11B, LHPP, ALPK3, LRRC43, FGF12, GALNT12, CIITA, AOX2P,
DEUP1, SDHAF3, REXO4, UBE2E2, CNTLN, PARVA, ZNF423, ADORA1, STK32A, PTPRO, PAQR5, VIT, RHD, TP53BP1, COL5A3, CASC2, CLCN6, POLG, ITGAM, ABCB10, KCNIP1, JADE2, PDE9A, POLI, ZP3,
IL17RB, NIM1K, AIFM2, AKAIN1, TOM1, TRPM3, ABCB7, LINC01194, SP100, SECTM1, EBF3, SDC2, TMEM248, TIE1, RAC1, IL17RA, SYT6, ZBTB7C, PTPN1, AHSA2P, WNK1, NR1D1, NUCB2, ALDH3B2, ZNF652,
CLCC1, MMS19, FBXO11, RIOK1, CENPP, SUGCT, ZNF407, NREP, SIAH3, LINC01621, CYYR1, SLC13A1, PPT2, LRPPRC, ULK2, CHL1, EIF2B3, PPARA, GTSF1, DHRS1, RNF168, PACRG, ATP6V0A4, SETBP1, TAF9,
STAT1, FMN2, OR2C1, FAM194C, HPN, NDUFB7, CIBAR1-DT, LOC644662, CD55, CETP, ENPP5, LINC00540, ARMC8, GSAP, MRPL54, PINX1, SPAG16, DNMT3B, ADGRA3, OPCML, PDS5A, PNOC, TMEM255B, EIF2S1, GCK,
SWI5, TAFA5, ACTN4, NIBAN1, TMCO4, BEND5, PRR5L, PELI2, MRPL23, SCNN1A, MTMR6, FAH, LOC283194, ALDH7A1, NELFE, CFAP43, AARS2, PPP2CA, GLB1L3, C2CD2, GABRB3, GYS1, EIF3K, BEST1, CRX,
RYR1, SLCO1C1, ANGPT1, DENND4B, ZNF229, HEMK2, PTPRS, GARRE1, SSC4D, ITGB3, PTPRK, BMERB1, MYO5B, ATP9A, ERG, GRM1, PTCH2, HELQ, C6orf89, ASS1, FBLN1, TFEC, NGEF, GP5, PIP4K2A,
KCNA2, AK8, MAGEB10, TBX15, SFXN4, AMPD3, IP6K2, TMEM87A, L3MBTL3, SIRAL2, PPA2, TMBIM4, SMC1B, DIAPH3, CGN, GSTA4, AGPAT3, LOC441204, BRD1, DPY19L1P1, HDAC4, PTPRM, GABRG3, TNIK, SEPHS1,
KCNJ4, CACUL1, CCSER2, MSRA, SLC6A18, HBEGF, SGPL1, THTPA, LAMC1, SLC17A2, CDH11, CHEK2, SFTPB, MS4A2, NMT1, ROPN1, NMRAL2P, DYNC1I1, SLC2A14, FHIP2A, GPR158, NECAB2, MPPED2, SCEL, ZBTB20,
CHST3, GRAMD1C, AHCTF1, AP1S3, PSMA4, RAB27A, TBC1D32, CLASP2, LOC440600, OSMR, IL1RN, ELF3, STMN2, MACROD1, GBA3, DOP1A, MLPH, C6, SYNM, ERICH1, CARM1, HCG27, RNF130, DLG2, THBS4,
OR52B6, CD28, GNAI1, DRC5, HEG1, NUDT3, YPEL2, PITPNM3, OSBPL5, RERG, GATAD2B, NLRP5, MIS18BP1, ZFPM2, TGM4, RASSF2, TBC1D8, DOCK5, REPS1, SLC38A4, DUSP29, ECM2, SLC39A1, GNB1L, KMT2E,
C19orf38, PHLPP1, PLPP3, C22orf31, NTRK3, GUCY1A2, PPARGC1A, CCDC140, BAZ1A, SORBS3, MCHR2, ATP10A, LOC285768, BSN, LNX1, PPP2R3A, DGKI, REM1, PPARGC1B, OTOGL, TMEM222, ZEB1, CRPPA, EFR3A, GREM2,
SLC12A6, HACL2, DBH, AKNAD1, SERPINB11, GARIN1B, LOC339862, UMODL1, DIS3L2, ABCC11, CADM2, TMEM161B, CAPN13, COL27A1, HLA-F-AS1, PTPN13, STON2, MICAL2, IRF4, BAHD1, SLC6A5, HERC2, STAT4, GPRIN3, ABCC2,
TAF1A, TMEM62, CSMD3, DMRT3, HERC1, WDR72, PDSS1, PIP5K1B, PKHD1, GRAMD4, ARK2C, FKBP5, FMN1, DMPK, ST3GAL6, TMEM237, PALM2AKAP2, MIR3135B, TINAG, NRIP1, CHRM2, UBR3, AADACL3, CCBE1, CHCHD3,
CDH18, RNF220, CHD4, PLD5, ODF2L, NPFFR2, IRF2, ROR1, LPXN, PIGH, PPME1, WHRN, RBM18, MRPL47, RASGRP3, ARID1A, PPP1R7, KCNB2, LINC00473, ATP6V1E1, LUZP2, SBF2, UBE2W, ASPA, IQCJ,
LAMA2, ELOVL6, UBOX5, SMAD7, ANLN, ABCB11, ST8SIA6, FAM149A, LOC145845, SCAF11, KCNQ4, TRAF3IP3, TGFB2, SLC24A3, KLHL1, ZNF84, PAX8, FAT1, UBASH3A, MAP3K9, PATJ, SECISBP2L, LPCAT1, PDE10A, MDC1,
MTHFR, UTP18, PLCL2, TMEM183A, SPIDR, ZSCAN31, ATP2B2, FBN3, MROH2A, RGS20, RAI1, ZNF287, SEZ6, GALNT13, FAM91A1, ERN2, SPOCK1, EDIL3, CACNA1E, LINC00687, CUL4B, SH2D4B, CHSY3, PDGFB, B4GALNT3,
GNB1, METTL15, RANBP1, SASH1, ITPR3, AIMP2, RAD21, PGBD5, EIF3D, ONECUT2, CCDC174, TMEM165, NKAIN3, LYN, SCUBE1, ITGB2, CFAP61, SAMD3, FAM111B, RELN, PDZRN3, MICOS10-NBL1, FAM163A, THADA, CLIC5,
NUP160, LRP5L, SCN3A, CSPP1, MAN2B2, NCAM2, PADI3, PARD3B, CFAP299, SLIT1, CD38, FGF6, SNAP25, ATXN1, IRAK3, OSBPL1A, ABCC5, LINC00578, SNCA, TOX, TACR3, ARHGAP15, CLOCK, TRMT9B, SLC14A2,
ZFHX3, MPEG1, RPRD2, SQSTM1, NIN, PRUNE2, E2F3, F13A1, OR2L13, SLC1A2, YWHAG, GLYATL3, NQO2, GAN, BIK, SUCLG2, SIPA1L2, RABGAP1L, AFDN, HLA-DMB, RBM25, MS4A6E, SLC12A2, LTA, DOCK9,
DNAJA2, COL6A3, PTCHD3, PREX2, CDA, PRELID3A, DAGLB, LAMA4, LOC100506664, FGF19, FLJ16171, SBNO2, WWC1, OLFM1, RAB38, CMBL, TIAM1, XPO1, FREM2, USP31, SAMD12, RELL1, CLIP1, MYO1B, MTMR7,
IQGAP2, SPTBN4, MANBA, CASQ2, WRNIP1, ZNF160, TRIM22, UBLCP1, SDCBP2, BASP1, DGKG, CCDC85A, TDRKH, PLCXD2, KIF6, CEP44, KYNU, MYO5A, SP140, ANO10, ABCG1, TMEFF1, CLMP, SDK1, C20orf181,
C19orf44, DNAH5, SLC25A18, MOCOS, NUDT21, ACSS3, CAND2, ARID1B, FKBP1B, SIRPG, TEAD1, NTSR1, CD101, POLE2, SLA, COL6A5, MAP3K7CL, GPSM2, PTPN4, PI16, ARHGAP20, ZNF155, EIPR1, PRMT3, SPTA1,
ANO3, RAD23B, DUSP14, NDUFS2, RRN3P2, TMEM65, PDCL2, FREM1, GPC6, DNAAF2, MFAP2, IDH2, KIRREL3, USP43, GRIK2, MTSS1, UPK1B, TCF4, NIPAL2, STARD9, PKP2, UBE2G1, CHD2, BFSP2, INTS4,
PIGG, DIPK2B, KCTD8, STX18, CLMN, P2RX3, RORB, MGAT5, GNAO1, SHROOM4, DAAM1, FBXO8, TM4SF4, HCN4, FUT8, BCL2, ELAPOR2, TTC1, HMGXB4, FAM135B, HDAC9, NEBL, CAP2, ZNF695, CFAP46,
TNFSF4, MARCHF2, SLC22A4, PTCHD4, TRPM7, SYTL5, CALHM5, TTC28-AS1, SUFU, KPNA3
